Gene list: PMC5827745 F2
Species: Homo sapiens
Database: Enrichr library PFOCR Pathways 2023
Study: PMC5827745
Set type: genes read from a pathway figure of a published paper
Resource: https://pfocr.wikipathways.org/

Genes (10):
- SMAD3 (SMAD family member 3)
- MTOR (mechanistic target of rapamycin kinase)
- PTEN (phosphatase and tensin homolog)
- JAK2 (Janus kinase 2)
- SMO (smoothened, frizzled class receptor)
- FOXO3 (forkhead box O3)
- SMAD4 (SMAD family member 4)
- IHH (Indian hedgehog signaling molecule)
- SMAD2 (SMAD family member 2)
- BCR (BCR activator of RhoGEF and GTPase)
